# ELF1 human tf ARCHS4 coexpression

Organism: Homo sapiens
Source: Enrichr library ARCHS4 TFs Coexp
Set type: genes whose expression correlates most with the named gene across public RNA-seq samples
Resource: http://amp.pharm.mssm.edu/archs4

Genes (299):
AC007016.3, AC013264.1, ACTMAP, ACTR1B, ADAT2, ADCY7, ADGRE5, AKAP13, AKNA, ALKBH1, AOAH, APBB1IP, ARHGAP15, ARHGAP25, ARHGAP30, ARHGAP4, ARHGAP45, ARHGDIB, ARHGEF6, ATP11B, ATP2A3, B2M, BIRC6, BTG1, BTK,
BTN3A3, C11orf21, C8orf76, CARD8, CASP1, CASP4, CASP8, CCDC69, CCDC88C, CD244, CD48, CD53, CDC42SE1, CIAO3, CLEC12A, CLEC2D, CLYBL, CMTM6, CNST, CNTRL, COQ10B, COQ10BP2, CSRNP1, CTB-133G6.1, CTD-2046J7.1,
CTD-2207O23.3, CTSS, CYBB, CYLD, CYP20A1, CYTH1, CYTIP, DAPP1, DAZAP2, DEF6, DGKD, DGKG, DIAPH1, DOCK10, DOCK11, DOCK2, DOCK8, DPYD, EIF2S2, EIF4G2, ELAVL1, EMB, ERAP1, ERBIN, ETS1,
ETV4, EVI2A, EVI2B, FAABTP, FAM107B, FBXO7, FERMT3, FGL2, FLI1, FMNL1, FNBP1, FOSL2, FXYD5, FYB1, GAPDHP1, GAPDHP15, GAPDHP2, GAPDHP24, GAPDHP27, GAPDHP28, GAPDHP33, GAPDHP36, GAPDHP39, GAPDHP40, GAPDHP41,
GAPDHP42, GAPDHP44, GAPDHP45, GAPDHP46, GAPDHP52, GAPDHP61, GAPDHP62, GAPDHP63, GAPDHP65, GAPDHP67, GAPDHP69, GAPDHP71, GAPDHP73, GAPDHP75, GBP2, GNA13, GORASP1, GPKOW, GPN2, GPR174, GPSM3, GRK2, GRPEL2P2, GVINP1, HADHA,
HCLS1, HLA-E, IFI16, IKZF1, IL10RA, IL17RA, IL7R, INPP5D, IRAG2, IRAK3, IRF2, ITGA4, ITGAL, ITSN2, JAK1, KCNJ14, KICS2, KLF13, KLF6, KLHL6, KPTN, LAPTM5, LCP1, LCP2, LGALS3,
LIPN, LNPEP, LRRC57, LRRFIP1, LY75, LYN, LYST, MACROH2A1, MAP2K3, MAP3K1, MAP3K8, MAPK14, MAX, MBNL1, MCL1, MCTP2, METTL8, MPEG1, MRM1, MSN, MYO1G, NCKAP1L, NCOA4, NFKB1, NFKBIZ,
NLRC5, NRROS, NSMCE2, NUDT13, ORMDL1, OTUD6B, P2RX1, P2RY10, P2RY8, PANK3, PANX1, PARP14, PARP8, PARVG, PEX12, PIGL, PIH1D1, PIK3AP1, PIK3CD, PIK3CG, PLCB2, PLEK, PLEKHA2, PNO1, POFUT3,
POLR2C, PPCDC, PRKCH, PRMT2IP, PROS1, PROS2P, PSTPIP2, PTK2B, PTPN22, PTPN6, PTPRC, PTPRE, QTGAL, RAB37, RAB7A, RAC2, RASAL3, RASGRP2, RASSF5, RBL2, RCSD1, RELT, RIPOR2, RNF26, RP11-159J3.1,
RP11-293I14.2, RP11-378G13.2, RP11-44N17.1, RP11-488L18.4, RP11-632K20.7, RUNX1, RUNX3, S100A6, SAMD9, SAMHD1, SASH3, SEPTIN6, SERPINB1, SKAP2, SLC12A6, SLC35E4, SLC67A2, SLFN14, SMCHD1, SNX20, SP100, SP140, SPN, SPRY2, SRFBP1,
SSH2, STAT6, STK17B, STK4, STN1, STX11, STX17, STX6, STXBP2, SUV39H1, SYK, SYNE3, TAGAP, TAS2R19, TAS2R63P, TBC1D20, TBXAS1, TCP11L2, TEC, TEP1, THEMIS2, TLN1, TLR1, TLR4, TMC8,
TMED10, TMED10P1, TMED10P2, TMEM131L, TMEM140, TMEM161BP1, TMEM71, TNFAIP3, TRANK1, TRAPPC10, TRIM38, TRIM39, TSC22D3, TTC7A, UBA7, USP15, VAV1, VTI1A, WIPF1, YARS2, ZHX1-C8orf76, ZNF346, ZNF491, ZNF71
